Organism: Mus musculus (genes given as human orthologs)
Source: Harmonizome dataset MPO Gene-Phenotype Associations
Set type: phenotype
Association: gene-phenotype associations from phenotyping studies of knockout mice
Measurement: association by various assays depending on phenotype

Genes (18):
ADM, AGTR1, BRAF, CISD2, CYBB, CYP11B1, CYP4A11, MMP17, NCOA3, POU3F3, PTGER1, PTPRC, SCNN1G, SLC26A7, TGFB1, THRA, VAV2, WNK1

Gene set: oliguria
Low output of urine, clinically classified as an output below 300-500ml/day. (Human Phenotype Ontology, HP_0100520)
Link: http://www.informatics.jax.org/searches/Phat.cgi?id=MP:0003620
